PMC7612729-EMS143940-supplement-Supplementary Tables 1 7.xlsx-Supp Table 4-Up Target Genes
Homo sapiens, Enrichr library Rummagene signatures

Study: PMC7612729
Set type: gene sets mined from supplementary tables of open-access papers
Resource: https://rummagene.com/

Labelled up (177):
MACC1, CEMIP2, RGMB, SOX2, BRINP1, SAMD11, PROX1, ARHGEF25, FAM124B, PCBP4, VAV3, P2RY1, USP44, KANK3, GPRIN3, LDB2, ATP6V1C2, PCSK1N, PITX2, DNMT3B, RUNX1T1, ADAM8, HHAT, BCL11A, CAV1,
PSMG4, ANK2, LYNX1-SLURP2, CERCAM, CDK14, SALL3, LPIN1, EPHB6, CLDN4, NCALD, FGF8, EOMES, FGFBP3, HAS3, NEURL1, RAC2, NANOS3, AQP3, PRDM5, SP5, SLC6A15, SPX, TRPV6, LYNX1, CAMK2N1,
PCSK1, TRIB1, GPRC5C, GTSF1, CBFA2T2, HID1, ZIC3, PBXIP1, KCND2, MATCAP2, EPS8, RTN2, DDIT4, SLC1A3, LMO3, SEMA4A, POSTN, SNPH, GFRA1, FAM110A, POLR3G, LRRN2, ANKRD65, LIPH, TUBB2B,
PCDHAC1, CPEB1, ATG9B, ST8SIA3, LGALS1, PCDHAC2, MGLL, ARHGEF17, ST8SIA2, GDPD1, GFPT2, RALB, SOWAHA, CEP19, TFPI2, GAD1, NELL2, TNIK, MYOCD, SPART, MYL3, SEMA3C, ENO2, LOXHD1, MXD4,
SMOX, SYT4, GDAP1, TNFSF11, LPAR3, ODAD2, ADGRG1, TTLL7, SNX10, MPPED2, FST, GRHL1, ONECUT2, TAP1, TNFRSF8, B3GALT5, ADAMTS15, EOGT, TNNT1, ZEB2, DACT1, DEPP1, DNAH1, MAML2, CYP1B1,
TNFRSF11B, CAPN12, P2RY6, RSPO3, GRIA3, ZIC5, SNTB1, BCAT1, KCND1, CHST4, CDCA7L, ZIC2, DNAJC22, KCNN2, PPP2R2B, CDC25B, MXRA8, HTR1B, ANO9, FLT1, ATOSA, PADI2, TCEA3, ASIC1, KITLG,
TUBB2A, IRAG1, VCAN, FOLR1, SOBP, PROK2, GPHA2, FOXB1, ABCG1, FAM131B, TCF7L1, ZSCAN2, SYTL5, NFIA, TPST2, SOCS2, CNTNAP2, SOX15, KCNT1, TRPM3, SLC4A3, RGS3, CDK18, TTC29, TMEM88,
RIPOR3, SHC2
